Set: neuron differentiation (GO:0030182)
Species: Caenorhabditis elegans
Database: WormEnrichr library GO Biological Process AutoRIF
Set type: genes linked to the term through PubMed papers that mention both

Genes (121):
syd-1 ntc-1 dma-1 chin-1 mig-2 cyh-1 unc-86 egl-19 flp-5 unc-6 col-99 enu-3.6 wee-1.3 efn-4 pkc-3 cha-1 rac-2 ham-1 age-1 enu-3.1 lon-2 gcy-33 ceh-36 ser-7 mls-2
ceh-28 rfip-1 rpm-1 gcy-31 trak-1 cng-3 aak-2 lin-14 madd-4 egl-17 emr-1 eat-4 unc-30 unc-2 spd-2 vab-2 gcy-18 inx-19 mlk-1 nfm-1 cav-1 vglu-2 unc-5 hpo-30 lin-39
flp-12 ttx-1 ddr-2 mab-5 daf-2 ced-10 gcy-35 unc-3 flp-21 vang-1 oig-1 nsy-1 zag-1 lem-3 sir-2.1 mpk-1 dpff-1 flp-2 mig-14 unc-40 lem-2 sos-1 gcy-9 ets-5 sup-26
daf-16 mig-15 rab-10 mec-3 ddr-1 pha-4 bkip-1 lim-4 cav-2 pag-3 egl-13 swsn-4 sdn-1 tra-1 cbp-1 slo-2 ceh-13 rab-3 jnk-1 unc-55 lin-32 gcy-8 egl-46 unc-62 nab-1
lin-3 tiam-1 kgb-1 dbl-1 ceh-14 let-23 let-60 spon-1 lig-4 dlk-1 jkk-1 egl-1 unc-116 dmd-3 cdc-25.4 atg-9 egl-5 rib-2 srb-13 ppm-1.A mek-1
